Organism: Homo sapiens
Source: miEAA, miRPathDB GO Molecular function mature

microRNAs (1):
hsa-miR-6824-5p

microRNA set: hydrolase activity hydrolyzing N-glycosyl compounds
